# tertiary granule

Organism: Rattus norvegicus
Source: Gene Ontology annotations
Aspect: cellular component
Evidence codes: IEA electronic annotation; ISO sequence orthology

A secretory granule that contains cathepsin and gelatinase and is readily exocytosed upon cell activation; found primarily in mature neutrophil cells.

Genes annotated directly (4):
- Adam8 (ADAM metallopeptidase domain 8): located in, IEA; ISO
- Stxbp2 (syntaxin binding protein 2): located in, ISO
- Stx7 (syntaxin 7): located in, ISO
- Stxbp3 (syntaxin binding protein 3): located in, IEA; ISO

Further genes annotated to more specific terms (3):
Cd177 Slc11a1 Vamp1

Identifier: GO:0070820
Synonyms: gelatinase granule
Parent terms: is a secretory granule
Child terms with annotated genes: tertiary granule membrane (3)
